Factor: lin-9 (Protein lin-9)
Organism: Caenorhabditis elegans
Source: ChIP-Atlas target genes
Method: ChIP-seq peaks within 1 kb of the transcription start site, averaged over public experiments; at most 1,000 genes are listed

Genes ranked by mean peak score (1000):
eelo-2, hyls-1, hpo-9, npp-19, vps-22, C27F2.9, rbg-2, T22C1.12, dbt-1, sec-61.G, F32D8.7, F32D8.13, ppfr-2, D2092.10, sec-12, K02B12.2, ego-2, Y53H1C.3, let-858, T10E9.8, T10E9.2, Y41E3.1, tra-3, dld-1, nspg-9,
ttc-37, elb-1, Y41C4A.9, Y41C4A.11, H14E04.2, isy-1, M70.5, cmtr-2, F48A11.4, wht-3, har-1, ZK829.7, mes-2, ttc-7, ddp-1, rme-8, pqn-80, smu-1, mcm-2, cyn-10, lep-2, set-21, rpl-7A, Y39B6A.43, npp-22,
pig-1, mys-1, VC5.2, spot-1, B0361.11, mrpl-47, fipr-17, Y48A6B.3, taf-6.2, Y37E11AL.3, T26E3.5, T26E3.4, tbck-1, fbxb-88, fan-1, F28C1.1, C54D10.10, utp-20, tasp-1, rnf-113, K01G5.10, rde-2, pfd-6, tomm-20, ppm-1.D,
Y54F10BM.13, cav-2, micu-3, rpl-35, klp-18, cogc-2, hrpu-2, ZK418.5, daf-15, nssp-45, Y53C12A.3, stip-1, C07E3.9, rom-4, prx-19, W04B5.5, W04B5.3, pafo-1, C55A6.7, C55A6.11, lrpr-1, Y55F3BR.1, vps-28, isw-1, nol-6,
eas-1, Y51H7C.3, F40E3.3, pola-1, Y47D3A.1, sri-5, rsr-1, knl-2, pash-1, kle-2, C29E4.12, E01B7.2, C06H5.8, vha-16, penr-1, rbd-1, T23F6.3, slr-2, Y59A8B.12, rft-2, Y59C2A.2, C33C12.10, Y53C12A.6, Y71H2AM.3, sti-1,
C03H5.5, C03H5.3, slc-25A32, gei-14, F53H1.4, ddx-46, eif-3.C, ZK795.3, ZK795.2, knl-1, C02F5.2, C02F5.10, Y17G7B.18, ric-19, pmlr-1, C32E8.4, F13H8.2, F56A8.3, zhit-1, phb-2, rcat-1, supr-1, dnj-28, rsl-24D1, smg-8,
gcn-1, cdc-48.1, C06A1.7, C06A1.6, hcp-1, W09C5.12, pdhk-2, plk-1, srr-10, clic-1, pptr-2, F01F1.3, F01F1.15, F01F1.11, sld-2, larp-5, F38A1.8, fbxa-90, efl-1, F59A6.11, tag-281, tag-280, exos-2, spas-1, pqn-16,
C49A9.10, H35B03.2, coh-3, bmk-1, C45G9.2, C45G9.11, pfd-5, exos-9, phm-2, haf-3, F57A10.2, rif-1.1, F11E6.10, F02E9.3, F02E9.1, ufd-3, C05C10.5, wrt-5, pcn-1, tba-2, smr-1, let-391, C47B2.2, Y32H12A.8, W03A5.2,
rab-18, par-2, kbp-4, mrps-16, ilcr-2, wdr-12, mff-2, W02H5.2, W02H5.19, W02H5.11, imb-3, npp-23, Y53F4B.9, Y53F4B.11, nep-26, mdt-22, clpp-1, spg-7, mif-3, F13G3.10, sup-35, Y48A6C.4, set-18, mcm-4, Y39G10AR.32,
rpl-3, efr-3, suds-3, rmh-2, vig-1, eef-2, clsp-1, Y94H6A.3, F40F8.11, cgh-1, C07H6.9, sap-140, kbp-1, cra-1, K04C2.8, dnsn-1, C24H12.4, sut-6, B0511.19, Y66D12A.10, srpa-68, srh-16, gcn-2, Y81G3A.1, rmif-2,
Y104H12D.2, ska-3, rps-12, Y73B3A.4, zip-4, nol-58, rcor-1, mrt-2, lsm-5, rnf-1, ints-1, T26C5.3, strm-1, cic-1, syf-3, emb-5, acy-1, acl-2, mppb-1, fem-3, F13A7.14, dhhc-4, ZK757.1, slc-36.4, unc-61,
rpb-11, W01G7.4, nbet-1, Y59E9AL.36, pfs-2, agl-1, rpt-1, iff-1, sas-4, F10E9.11, F10E9.10, gap-3, cdt-1, lpd-3, sars-2, W03B1.9, div-1, cor-1, ubc-7, lam-1, W03F8.4, pole-1, mesp-1, acdh-13, gex-3,
npp-5, F07A11.4, abhd-11.2, nsph-1.2, cwc-15, rpb-8, rars-1, kin-19, elo-1, ndua-5, rsp-4, ndx-6, san-1, ZC328.5, rpn-11, K07D4.2, sop-3, cox-5A, ptpn-22, wdr-46, gtbp-1, glt-3, K08F4.3, fbxl-2, pri-2,
W02D9.2, pqn-21, cye-1, madf-8, gsr-1, mcm-3, nssp-71, rps-15A, polh-1, cdgs-1, F53A3.7, ubc-18, R01H2.8, T10B5.3, ahcy-1, sna-2, T13F2.6, mrpl-55, dnj-9, vps-33.1, sdz-1, F54E7.9, rpl-12, lin-54, orc-3,
K07B1.7, top-2, npp-3, plp-1, F45E4.6, rnr-1, rec-1, pif-1, tim-1, Y75B8A.23, pph-4.2, che-3, smc-4, F35G12.7, snrp-3, szy-20, C18E9.5, Y75B8A.7, cyn-1, unc-45, abcf-2, T27E9.2, F57C9.4, mai-2, dhs-1,
hex-3, fbxb-85, tmie-1, teg-1, mcm-10, gmn-1, Y75B8A.19, Y75B8A.18, rga-4, mel-32, sod-1, tost-1, arx-6, E03H4.8, sluh-7, fcd-2, umps-1, mec-6, F26G1.15, F26G1.1, nra-2, misc-1, lin-53, B0432.10, rpl-22,
ify-1, sas-5, piit-1, mrpl-44, mccc-2, ppm-1.A, set-17, T21B10.4, trm-2A, fmo-5, rsa-2, C26H9A.3, rfc-1, pmp-3, lin-36, F44E2.9, F44E2.8, eef-1G, ctf-4, vps-39, chmp-7, mdh-2, F20H11.4, atm-1, F56C11.3,
C30F12.2, F36A2.7, T07F10.3, lem-4, Y55F3BR.11, C13B4.1, metr-1, mcm-7, hpo-18, figl-1, prcc-1, btb-4, bath-5, F59H6.14, C39E9.12, unc-59, W09C5.1, dock-11, F22G12.4, snr-6, Y49E10.16, Y54G11A.2, vars-1, H05C05.2, spin-4,
rsp-3, lsy-2, F53E10.6, F22E5.9, F22E5.21, scc-1, rpn-5, spn-4, spe-39, ldp-1, trpp-10, klp-13, snf-6, mtg-1, air-2, B0207.6, mog-3, mrpl-28, citk-1, hel-1, C26D10.4, spd-1, Y34D9A.3, nth-1, mcm-5,
Y71G12A.4, thoc-5, rha-2, pir-2, cmt-1, spdl-1, snpc-1.1, cyb-3, T06E6.1, F19B6.1, usip-1, srd-4, zwl-1, dot-1.1, chaf-2, Y71G12B.30, rpl-41.2, rpl-41.1, F53F1.3, cdc-73, rfc-4, eef-1A.1, C55C3.8, C04A11.2, enee-1,
eif-3.B, npp-12, T23H2.3, mdf-1, set-2, mtm-9, rpl-5, col-38, vps-51, lin-35, dph-2, C09G5.7, orc-1, dhs-11, tiar-1, lelo-4, C18A3.10, sas-6, Y45F10D.7, rcq-5, his-69, dpl-1, act-2, act-1, idh-1,
mafr-1, cku-80, R07E5.7, pcmd-1, dhhc-7, skpt-1, F48E8.8, hcp-2, atl-1, npp-8, nefr-1, sep-1, tir-1, T24B8.7, K03H1.7, vps-4, C18A3.3, rps-19, hsr-9, allo-1, R102.11, cpi-2, hira-1, haf-6, C37A5.7,
usp-46, mrpl-58, let-630, hcp-6, fce-2, F48F5.8, B0546.4, ima-2, cest-5.1, C01B10.9, Y65A5A.2, hpr-17, F32A11.1, acl-6, F08F3.8, wdr-60, C27F2.7, C27F2.10, ctf-8, T22C1.5, dnj-23, T24H10.4, wshc-4, snpc-3.4, pas-5,
smc-5, smo-1, K12C11.7, lem-3, K07A1.17, lig-1, C29A12.1, cash-1, tag-52, ndc-80, col-2, gbas-1, sec-24.1, K02F3.2, F52A8.1, nasp-2, btf-1, swsn-7, T25G3.3, tbb-1, rib-2, orc-5, cyb-1, cct-6, alh-9,
C34C12.8, rpc-1, C42D4.18, set-16, drr-2, C24F3.2, Y87G2A.18, Y87G2A.1, skih-2, F01G4.4, lin-61, bub-1, mix-1, R06F6.12, spcs-2, mrg-1, Y66D12A.6, nduf-11, pdr-1, mdt-29, cyk-4, tag-77, mes-6, cks-1, C09G4.4,
fzy-1, F12A10.8, D2005.4, D2005.3, rtcb-1, rsp-6, C33H5.13, cct-5, atf-7, F25F2.1, nstp-5, lin-9, ncbp-2, F26A3.1, ceh-92, spd-5, npp-6, F26F4.8, ostb-1, npp-9, golg-4, F59A2.5, gly-9, bub-3, Y54G9A.7,
sel-9, W02D7.6, rpl-37.1, Y62F5A.12, C50B6.3, ttb-1, zen-4, cyn-3, math-1, bath-24, evl-18, F34D10.3, tipn-1, F23C8.8, C35D10.1, F54D10.5, F54D10.4, tyms-1, app-1, aipl-1, F36D3.1, kup-1, pold-1, nurf-1, sys-1,
sws-1, mrps-35, cdk-2, lpd-6, dscc-1, daao-1, Y69A2AR.28, Y46E12BL.2, aspm-1, lipt-1, marb-1, F35G2.3, icd-2, syp-3, F39H2.3, attf-2, F09G2.2, ect-2, spop-1, F33H2.3, exo-1, grif-1, melo-2, ska-1, Y106G6H.16,
cmtr-1, gnrr-1, F33H2.8, W09B7.3, F07B7.14, zig-11, snr-2, W08E3.4, wdfy-2, pqn-51, crn-1, K11D12.14, his-41, sfxn-1.5, eef-1B.2, sucl-2, tsfm-1, capg-2, gldr-2, swsn-3, Y47G6A.14, pygl-1, rpa-2, cpsf-1, mbf-1,
nse-4, brc-1, acs-19, prp-19, emb-1, K10D2.5, atg-4.1, M04F3.5, prp-8, bath-42, H06I04.3, kbp-3, F56D2.2, usp28, cogc-6, air-1, nop-1, nono-1, mtr-4, catp-6, icp-1, Y39G10AR.9, mcm-6, R10E11.9, R02F2.7,
R02F2.4, ani-1, rskn-2, C54G4.7, sqv-6, Y50D4C.6, W04A8.2, W04A8.1, hrpa-1, romo-1, pqbp-1.1, cls-3, cdl-1, chd-1, ccdc-47, F56D2.3, stc-1, F54C9.3, patr-1, dna-2, ncap-1, Y110A2AR.1, F19B10.1, pop-1, Y44A6C.1,
capg-1, paqr-1, rfp-1, R05D3.8, Y73B6BL.29, spsb-1, cdc-7, Y38E10A.33, Y38E10A.24, tcab-1, apg-1, ruvb-2, T22D1.18, tin-13, DY3.8, F23H12.3, try-3, Y45G12C.16, C13B7.6, F53F8.6, F53F8.5, mrrf-1, slmp-1, ari-1.4, srd-50,
rpb-6, dohh-1, aars-2, cct-8, Y55F3AR.2, mtx-1, dnj-12, Y62E10A.3, mdf-2, nduv-3, tmem-138, pch-2, pbs-1, K08D12.3, nmy-2, T22C1.1, K09E3.2, fbxc-23, csc-1, hut-1, Y48G1C.8, pri-1, F58A4.6, simr-1, C06A5.3,
chaf-1, zyg-1, sam-4, ddl-1, F59E12.17, mfsd-13.1, imb-1, adk-1, thoc-3, spd-2, F32H2.10, uba-2, mrpl-2, mek-5, C37A2.8, Y38E10A.22, polq-1, him-10, ciao-2B, grd-6, rab-5, nmat-2, rps-20, ekl-4, K08F11.1,
swsn-4, spo-11, algn-10, Y54G9A.5, gar-2, ran-1, dkc-1, W03H9.2, snr-3, rsp-5, wapl-1, htz-1, rgr-1, gpr-2, gip-2, syf-2, K04G7.1, metl-17, F32A7.8, wrm-1, nuaf-1, bir-2, W08F4.1, npp-18, R05G6.5,
nhx-8, atx-3, F28F8.9, gsa-1, gpa-9, gpa-8, F37F2.2, spr-2, nol-10, tfg-1, tdpt-1, smc-6, pcs-1, Y47H9C.12, tbc-3, phf-10, T26C11.4, polk-1, gpr-1, nit-1, metl-6, rpb-12, daf-10, aly-2, slc-36.1,
klp-19, let-754, C29E4.15, nduf-2.2, dlc-1, pole-3, eor-2, ung-1, Y56A3A.31, par-5, M117.3, C34B4.5, wwp-1, nhr-15, sup-46, clec-104, ciao-1, cec-5, frm-5.2, hcp-4, C56G3.2, E02H9.3, rps-27, picd-1, cid-1,
rae-1, dao-5, W08F4.10, hat-1, M03C11.3, eel-1, C07D8.5, pabp-2, marc-3, vps-72, C17E4.11, mis-12, ife-3, B0348.10, vdac-1, mcd-1, spig-16, thk-1, rad-51, Y55F3BR.6, Y42H9AR.4, Y42H9AR.1, nrde-2, atad-3, rsa-1,
clec-87, Y57G11C.8, skp-1, unc-84, coa-3, F35D11.4, thum-1, C33C12.11, eif-3.H, C41D11.3, hrpu-1, Y45G5AM.7, mdt-8, F58A4.2, hmg-1.2, blos-4, atf-4, T04C10.11, C09E9.1, Y24D9A.7, sqv-4, rps-5, Y80D4G.2, trf-2, smgl-2,
Y37E11AM.2, Y8A9A.2, hsp-4, gcna-1, eftu-2, exl-1, vha-11, pigm-1, B0491.6, R05H5.3, chk-1, lelo-1, mlc-5, hip-1, spe-47, pid-3, Y4C6B.7, Y4C6B.1, nemp-1, magu-1, brd-1, K04C2.2, mrpl-36, tag-342, sly-1
